# cranial suture morphogenesis

Organism: Danio rerio
Source: Gene Ontology annotations
Aspect: biological process
Evidence codes: IMP mutant phenotype

The process in which any suture between cranial bones is generated and organized.

Genes annotated directly (3):
- gnas (GNAS complex locus): acts upstream of or within, IMP PMID:41307550
- cyp26b1 (cytochrome P450 family 26 subfamily B member 1): acts upstream of or within, IMP PMID:22019272
- sp7 (Sp7 transcription factor): acts upstream of or within, IMP PMID:26992365

Identifier: GO:0060363
Parent terms: is a craniofacial suture morphogenesis
Child terms with annotated genes: coronal suture morphogenesis (1)
